Set: mitochondrial outer membrane permeabilization
Species: Homo sapiens
Database: Harmonizome dataset GO Biological Process Annotations 2025
Description: The process by which the mitochondrial outer membrane becomes permeable to the passing of proteins and other molecules from the intermembrane space to the cytosol as part of the apoptotic signaling pathway. (Gene Ontology, GO_0097345)
Link: http://amigo.geneontology.org/amigo/term/GO:0097345
Set type: biological process
Association: gene-biological process associations from curated gene annotations
Measurement: association by literature curation

Genes (7):
RTL10 BNIP3L RHOT2 VDAC2 BLOC1S2 RHOT1 BNIP3
